# MYLK2 (myosin light chain kinase 2)

Organism: Homo sapiens
Source: KEA3, HIPPIE library
Content: binding partners from HIPPIE

Interacting proteins (29):
ADRB2 BTK CALML3 ELP1 ESR1 ESR2 FBXO11 GSTT1 GTF2A1 HSP90AA1 HSP90AB1 HTR7 MAP3K1 MAP3K3 MAPK7 MEF2C MTRFR MYL2 NFKB2 PAK4 PAK6 PCK1 PICALM SMURF2 SUMO2
TNFRSF1B TRAF2 YWHAQ YWHAZ
